# FAR/SIP/STRIPAK complex

Organism: Bos taurus
Source: Gene Ontology annotations
Aspect: cellular component
Evidence codes: IBA biological aspect of ancestor; IEA electronic annotation; ISS sequence or structural similarity

A conserved protein phosphatase type 2A complex which contains a protein phosphatase type 2A, a protein phosphatase regulatory subunit, a striatin, an FHA domain protein and other subunits (at least six proteins). In fission yeast this complex negatively regulate the septation initiation network at the spindle pole body.

Genes annotated directly (8):
- PPP2CB (protein phosphatase 2 catalytic subunit beta): part of, ISS
- PPP2R1A (protein phosphatase 2 scaffold subunit Aalpha): part of, ISS
- SIKE1 (suppressor of IKBKE 1): part of, IEA; ISS
- STK25 (serine/threonine kinase 25): part of, ISS
- STRIP1 (striatin interacting protein 1): part of, ISS; IBA
- STRIP2 (striatin interacting protein 2): part of, IBA; IEA
- STRN (striatin): part of, IBA; IEA
- STRN3 (striatin 3): part of, ISS; IBA; IEA

Genes annotated directly: part of, IEA (5):
- CTTNBP2NL (CTTNBP2 N-terminal like)
- PPP2CA (protein phosphatase 2 catalytic subunit alpha)
- STK24 (serine/threonine kinase 24)
- STK26 (serine/threonine kinase 26)
- STRN4 (striatin 4)

Identifier: GO:0090443
Synonyms: SIN inhibitory phosphatase (SIP) complex; SIN inhibitory phosphatase complex; SIP complex; striatin interacting phosphatase and kinase complex
Parent terms: is a protein-containing complex
